# FLUMETHASONE PIVALATE

Organism: Homo sapiens
Source: DSigDB
Evidence: PubChem bioassay activity

Targets (4):
- CFTR (CF transmembrane conductance regulator)
- NFE2L2 (NFE2 like bZIP transcription factor 2): Potency 0.0517 uM
- NR3C1 (nuclear receptor subfamily 3 group C member 1)
- TDP1 (tyrosyl-DNA phosphodiesterase 1): Potency 23.1093 uM
